Transcription factor: TFAP2A (transcription factor AP-2 alpha)
Species: Homo sapiens
Database: ChEA3 tissue library, osteoblast
Content: genes co-expressed with the factor in samples of this tissue

Co-expressed genes (300):
FAM167A CTD-2410N18.5 ATP5F1EP2 GATA2 RP11-134F2.7 TERT SNRPEP2 ISL1 STK24P1 TRHDE TOR4A PSG10P RP11-169K16.8 RP11-461G12.2 TLNRD1 RP11-805F19.4 RP11-46D6.4 RPSAP53 RPS15P5 RSPO4 MRPS36P1 SSTR1 MTCO1P2 GOT2P3 PHF5AP1
LYPD3 HSP90AA6P DMRT2 DNAJA1P2 UCN2 RPL26P3 DLL4 RP11-815N9.2 GLRXP3 EIF2S2P4 RAD51L3-RFFL PSG8 AC018738.2 RPL39P5 AC009065.1 PROB1 CNN2P1 NOP56P1 PSG11 RPL3P2 ZNF536 TBX3 RP11-831H9.11 CTD-2545G14.7 RP11-64K7.1
LGMNP1 GOT2P2 TRNP1 SINHCAFP3 PSG6 OGFR MT1B PARP4P2 SERPINH1P1 RP11-159J3.1 HELZ2 PCDH8 AC016739.2 KRT19P1 PSG9 EIF4A1P4 TMA16P1 RPSAP63 RP11-325O24.5 RCC2P5 OR1A2 AL021546.6 SNRPGP2 MSMP EEF1A1P1
REXO1 RP11-302M6.4 TMEM252 NACA3P RPL12P26 PSG4 HOXC12 HNRNPA1P26 SLX1B CTA-351J1.1 RPL36A-HNRNPH2 PSG5 RPL23AP97 PSG7 ANKRD19P NRBF2P1 TBX2 MT1X RP11-274E7.2 EEF1A1P10 RP11-158N24.1 CTD-2073O6.1 HNRNPA1P69 KRT8P18 YBX1P6
HOMER3 EEF1A1P36 TRABD GRIN2D HOXD12 HSPA9P1 SUCLA2P1 COL7A1 HOXD13 SST RP11-1035H13.3 VAT1L NPM1P40 CTD-2576F9.1 REN RP3-337H4.6 TRAT1 CPXCR1 HMGB1P42 DOCK2 SIRPAP1 RP11-333A23.2 LCE2A PRLR CCDC71L
HMGA1P1 MT1M HOXC11 IL4I1 RPS3AP39 GYG1P3 FYB1 SNX19P2 HIC1 SUPT16HP1 SNCG CSF3 SALL1 GPR4 RPS16P8 RNASEK-C17orf49 RP11-345J13.1 AC098831.4 WTAPP1 TMED10P2 ADCK5 EIF4BP2 RPSAP48 GSTT2 FRMD3
RP11-107F6.4 AC002069.5 RP11-424C20.2 SPHKAP TBX5 SLC35F3 AKR1B1P7 CTC-360G5.8 RP11-174O3.1 RP11-564A8.4 WNK4 RP4-612B15.2 DUS1L POTEJ ACKR4 SLC25A5P1 CTD-2086L14.1 ZDHHC23 LA16C-3G11.7 FAM86GP CAMK1G NPM1P23 ADRA1D NOG RP11-466J24.1
AC037459.4 EIF4EP3 FAM110A AC007919.18 LRRC38 EEF1A1P4 E2F4 PSMC1P2 TSPAN14 ECEL1P2 IER2 CH17-12M21.1 CIDEB EEF1A1P19 PCDH8P1 IQCJ-SCHIP1 RP11-79P5.10 CYCSP39 HOXC13 PSPC1P2 NOP56P3 GALNT6 CPXM2 RP11-234B24.6 RPS8P10
EEF1A1P7 ATP6V0CP3 RP11-45H22.1 TBX4 ZNF703 RPL18AP16 INO80E RP11-983G14.3 MMP1 CRABP2 ARAP3 CAPN15 CSNK1G2 GAL OLFM4 ID1 TMX2-CTNND1 PSG3 NELFA PRKAR2B C2orf69P2 CHCHD3P2 HSPD1P15 KB-1090H4.2 ABHD17AP9
CBX1P4 CTD-2533G20.1 LCE2B OR10G5P PRR13P4 RP11-170N16.1 RP11-434D2.11 RP11-583F24.6 RP11-598O12.1 RP5-984P4.1 RPL12P48 RPL21P47 RPL30P10 RPL35AP15 SAPCD2P2 TMEM161BP1 ZNF92P2 AVP CASP3P1 MIMS3P HNRNPA1P2 HNRNPCL4 LINC00265-3P NDUFB11P1 RP1-232L24.2
RPS26P56 TRBV11-3 IER5 ZNF710 NT5C3AP1 BATF2 RP3-509I19.1 GPX1P2 PRKG2 RPL5P8 PPP1R2C HBZP1 OXCT2 PTBP1P AGRN RP11-691N7.6 CHRM2 RP11-451F20.1 DYNLL1P6 RP11-262M14.2 ADAT3 IL17RA RP4-595K12.1 SLC25A28 NR2F6
LTO1 TUBBP1 FOXF1 TAGLN3 CAMK2N1 F8A3 RHOT2 CITED4 IVL ANXA2P1 MAGEC2 CTC-260F20.3 ACTBP9 SOCS1 CLEC11A KYNUP1 CTC-232H10.1 AC022182.2 CTD-2140B24.4 ABHD17A LDHAP3 CNN2P4 EEF1GP1 MBLAC1 SFRP1
